GO term: cartilage homeostasis
Species: Canis lupus familiaris
Database: Gene Ontology annotations
Description: A tissue homeostatic process involved in the maintenance of an internal equilibrium within cartilage, including control of cellular proliferation and death and control of metabolic function.
Identifier: GO:1990079
Parent terms: is a tissue homeostasis
Aspect: biological process
Evidence codes: IEA electronic annotation

Genes annotated directly (1):
- COMP (cartilage oligomeric matrix protein): involved in, IEA
